Regulon: MYB31 binding targets
Species: Arabidopsis thaliana
Database: Plant Cistrome DAP-seq (O'Malley et al. 2016)
Family: MYB
Product: myb domain protein 31
GEO sample: GSM1925407
Assay: DAP-seq on PCR-amplified, unmethylated leaf genomic DNA
Peaks: 2412
Target rule: peak summit from 1,000 bp upstream to 200 bp downstream of the gene start

Genes with a peak near their start (601):
AT1G69030, AT2G22180, AT5G65170, EMB3131, AT1G72200, AT4G20100, AT1G31485, HCF152, AT1G26590, AT4G02465, ATG2, PPI1, AT5G51780, AGP19, AIG2, AT5G04160, AT1G06270, AT5G23460, CXXS2, AT1G06960, AT2G39160, IMPA-7, AT4G23540, AT5G06410, AT3G26616,
AT5G63480, PPa5, AtCaN2, AT2G16365, AT3G31051, CYP708A3, WRKY56, AT2G44330, AT5G14530, NPC2, AT4G38670, AT3G11210, AT3G16710, AT3G61680, SEP1, AT1G68850, EMB1144, AT4G15120, AT3G56260, VSR4, AT3G51915, AT2G22510, AT1G10770, AT1G56020, TIL1,
AT1G14345, AT4G26790, AT5G19950, HTA12, AT5G01870, Cand2, AT5G25840, AT3G11160, AT2G45300, AT2G41170, AT2G05530, LP1, AT5G65609, AT1G29380, AT5G62210, AT1G74240, AT1G73655, RALFL27, AT2G19080, ATB BETA, AT5G47250, AT2G43480, AT5G47260, TIC110, LTP5,
AT3G61678, YLMG1-1, AT1G20570, AT2G48121, AT5G47530, KAT5, AT1G60525, WAKL2, AT2G47280, AGP41, AT5G42740, FHL, AT3G11150, CB5-B, MCM8, AT1G03560, ECA1, AT2G46290, CPK33, AT5G61835, AT1G69080, ERF1-3, KUP5, AT2G22241, RAD52-2,
SCPL45, ACC1, AT1G29500, LHCB6, AT1G29370, AT2G35290, AT5G66562, CYP81D1, AT5G19485, AT5G41675, AK-LYS1, AT5G15180, RPT2b, EXPB2, AT4G24750, AT3G66652, AT2G18810, FTSZ2-2, AT4G16970, AT1G80280, AT3G11230, AT3G48115, AT5G47350, GLN1.3, AT1G28080,
CEP3, AT2G40802, AT2G14520, AT5G33330, LCB1, AT3G05725, AT2G35615, AT1G10150, AT5G23890, AT1G55535, AT3G50150, AT1G04290, AT5G24170, SGB1, AT1G58070, AT1G77170, DHNAT1, UMAMIT24, AT3G15010, AT1G72640, HSD6, NF-YB2, AT1G48990, CYP86C1, GDH1,
AT5G20550, AT4G06534, AT4G16980, AT3G57310, MFDX2, GIS, AT5G26060, PAP29, AT1G60200, AT1G53345, AT2G16586, AT1G36745, AT2G43770, CYP96A4, AT2G14810, HOL3, KCS12, AT4G24840, AT1G59453, AT1G19930, AT5G28052, AT4G26880, SHM4, AT3G11000, AT1G50691,
AT1G01250, AT5G66631, AT5G09270, AMS, AT5G15870, UGT85A2, AT2G27900, AT3G01580, LON1, LPLAT1, AT3G24715, BGLU24, AT1G45234, AFB3, AT3G26110, CBR, SHT, VSR7, AT1G33930, AT2G23910, AT3G22540, AT1G36942, AT1G56230, IRX3, EXPA21,
RABA4D, AT2G46300, GUT2, AT4G24805, AT3G11964, AT5G01712, G2484-1, AT2G34970, EMB2271, AT1G67670, AT3G17900, AT5G39470, AT3G27600, AT1G20220, AT1G04800, AT4G20325, ADT6, AT3G14340, AT1G44990, MBD5, AT5G06700, NDT1, AT3G24030, AT1G09665, AT3G54085,
PRS3, PH1, DFB, AT1G21722, AT5G19190, AT3G49220, CYP96A15, AT5G49690, AT5G24760, AT5G05640, CRLK1, AT5G41890, AT5G55320, AT1G21780, AT5G47340, PREP2, AT1G58060, AT1G15790, HDA9, MEF9, NPGR2, AT3G52170, AT3G25880, AT4G16230, AT4G14746,
TAPX, Cpn60alpha2, BCAT-1, AT2G46420, AT2G01021, OEP16-3, ML3, PK1, AT2G43250, UMAMIT43-psi, AR192, AT3G13590, AT3G41979, AT5G38565, AT4G11290, AT1G77580, AT3G44850, AT1G28000, AT4G09587, VPS45, U2A', RUB1, AT4G37095, AT1G80440, AT3G58830,
AT1G68420, AT2G35490, ENODL14, SAM-2, MYB92, AT5G56690, KNAT3, FNR2, NF-YC4, AT4G36470, AT2G30530, AT2G19680, CLE20, MYB1, AT3G58800, AT5G25630, AT1G14890, CLE7, AT3G53360, ABCB18, AT1G47970, AT3G42150, AT1G07728, AT3G03140, AT3G26445,
GPAT7, AT4G29030, AT1G09310, ICME-LIKE1, SUB1, AT4G36460, AT5G39600, AT4G18100, AT5G62930, AT1G15120, AT4G02360, PLDBETA2, EMB1135, ILL6, AT3G46450, AT2G05540, AT5G60060, AT5G47400, AT3G02880, AT4G22214, AT4G36610, ERF71, AT1G04140, AT4G15820, AT1G19680,
SIRANBP, AT5G59210, AT4G06599, AT1G33080, UGT76E2, AT3G24510, MAP2A, GR-RBP6, AT4G20820, AGD6, AT4G38950, AT1G52855, AT1G33290, PG1, GRF12, TIR, AT1G48750, AT5G48210, AT2G33690, AT5G49700, XBAT34, AT4G25885, AT1G76770, ACS9, KCS10,
AT5G38710, ATTRX4, WDR55, AT3G24710, ALDH3F1, BDG1, AT5G14230, AT1G03940, CLT2, AT1G74055, HSP23.6-MITO, CPISCA, AT5G47030, AT1G34640, AT3G14710, AT2G44320, AT2G26600, AT2G05752, AT3G08890, AT2G43138, EMB3141, AT1G12650, NS1, CRK3, EDA41,
AT1G69890, AT5G07600, AT4G20690, ARR6, AT5G03620, AT5G05985, CER10, AT4G01150, AT2G17530, AT1G10740, AGL72, AT1G07740, HSL2, MYB73, NAC041, AT3G56270, EDS5, AT5G01710, ENODL3, AT1G70860, AT1G15830, GPAT8, AT1G26500, CORI3, NIP1;2,
TY1, AT5G24610, AT5G60335, AT3G06670, AT5G26070, AT3G52480, AT2G43720, AT2G42910, AT1G01725, TTG2, TOM7-2, AT4G04750, AT3G61800, AT4G01140, AT3G49890, AT5G58920, VPS46.1, AT5G60590, AT1G72645, AT1G63140, MYB77, AT3G26115, AT3G45580, AT2G08986, AT2G26882,
AT3G53470, AQI, PHO2, AT3G04590, AT3G63445, AT5G06440, AT1G15180, AT3G48020, LAC16, AT3G18215, AT5G15880, AT3G13760, AT1G80290, GPAT4, TRP1, AT1G29070, AT2G37500, AT1G75150, PMEI2, AT2G01023, AT1G76240, RLM1, HMGB5, GDPD6, SR45a,
AT1G22067, AT5G53720, HTH, AT2G22088, AT5G47229, AT3G07950, AT3G10986, AT4G15545, AT4G08868, PRA1.A2, ACLB-1, XTR6, AT1G25460, RHS8, CYP86A1, AT1G33170, AT3G44400, AT3G19895, SAD2, AT1G19310, CER2, AT3G20850, CDC5, AT1G62030, AT4G08270,
AT2G42370, AT1G03040, AT4G02410, ZAT6, AT5G14035, AT4G05240, AT4G30470, QWRF7, AT5G24490, AT1G20100, MYB53, AT5G64816, AT3G41761, RRP41, AT2G14692, AT1G28680, PD1, AT3G23450, AT1G18760, LCV1, AT1G53360, AT1G52630, AT3G14330, AT4G23760, PHOS32,
AT1G26920, SEN1, AT3G08810, CNGC9, CER3, CRR21, AT5G07150, AT5G53710, UMAMIT36, AT5G20290, AT1G74050, AT2G41080, AT3G11285, AT2G06906, NF-YC7, AT3G52765, AT4G38660, RAN3, AT5G50120, AT5G15790, AT2G27285, NF-YC1, AT3G10250, AT1G75160, LIP1,
AT1G22470, BIO1, AT1G04810, AT5G48205, CNGC16, AT1G77500, scpl29, AT2G41870, AT2G43137, AT3G26040, AT2G01020, CLPB4, AT1G06840, AT2G13422, AT2G14860, AT5G22100, CYP77A9, AT1G54610, SPDS2, AT1G53340, GL2, LCR1, AT5G10050, NPY2, AT1G35830,
LCR4, ERF104, AT5G10040, HRD, AT1G66045, AT5G25080, AT5G47330, CAD9, AT4G22753, AT5G55340, MYB70, AT1G17620, AT5G31412, AT1G15175, AT4G28370, AT1G75600, PAL1, FUT5, GILP, AT5G10340, AT5G25340, AT1G07660, AT1G77480, AT2G28410, THI2.1,
MDO1, AT2G11773, AT2G05755, TDP1, MEE65, AT2G47530, AT1G10390, AT3G60450, CTF2A, AT2G10602, AT2G24700, MIR839, AT4G17280, WLIM2b, AT2G01010, AT1G66190, UBQ9, NUDT22, TRB2, AT2G01275, AT1G74790, BCAT4, AT1G04230, AT5G02930, AT3G42148,
FIB1
